# regulation of D-glucose transmembrane transport

Organism: Gallus gallus
Source: Gene Ontology annotations
Aspect: biological process
Evidence codes: IEA electronic annotation

Any process that modulates the frequency, rate or extent of glucose transport across a membrane. Glucose transport is the directed movement of the hexose monosaccharide glucose into, out of or within a cell, or between cells, by means of some agent such as a transporter or pore.

Genes annotated directly (2):
- PRKCB (protein kinase C beta): involved in, IEA
- FFAR4 (free fatty acid receptor 4): involved in, IEA

Further genes annotated to more specific terms (31):
PRKCI, LOC107051846, ZDHHC7, INPP5K, GRB10, ENPP1, C2CD5, RHOQ, CLTCL1, NFE2L2, IGF1, CAPN10, BRAF, APPL2, INSR, FGF19, LOC107049501, OSBPL8, FAM132A, CTNND1, PTH, CERS1, MTNR1A, A0A8V0X8L8, NR4A3,
PID1, A0A8V0YJ50, LOC101750560, GPR50, MTNR1B, POU4F2

Identifier: GO:0010827
Synonyms: regulation of glucose transmembrane transport
Parent terms: is a regulation of transmembrane transport
Regulates: regulates D-glucose transmembrane transport
Child terms with annotated genes: positive regulation of D-glucose transmembrane transport (20); negative regulation of D-glucose transmembrane transport (12); regulation of D-glucose import across plasma membrane (24)
